Organism: Homo sapiens
Source: miEAA, NPInter mature

microRNAs (3):
hsa-miR-582-3p hsa-miR-139-3p hsa-miR-136-3p

microRNA set: NONHSAG040195
